# abnormal vestibular hair cell physiology

Organism: Mus musculus
Source: Mouse Genome Informatics, Mammalian Phenotype annotations of single-gene genotypes

anomalies in processes pertinent to the integrated function of the sensory epithelium of the maculae and cristae in the membranous labyrinth of the inner ear

Genes whose perturbation gives this phenotype (4):
- Atp2b2 (ATPase, Ca++ transporting, plasma membrane 2): Atp2b2<dfw>/Atp2b2<dfw> PMID:17234811; Atp2b2<tm1Ges>/Atp2b2<tm1Ges> PMID:17234811; Atp2b2<Obv>/Atp2b2<+> PMID:18974863; 1 more
- Scarb2 (scavenger receptor class B, member 2): Scarb2<tm1Psa>/Scarb2<tm1Psa> PMID:16901941
- Myo1c (myosin IC): Myo1c<tm1Pgg>/Myo1c<tm1Pgg> PMID:16102537
- Clrn1 (clarin 1): Clrn1<tm1.1Kuna>/Clrn1<tm1.1Kuna> PMID:22787034

Identifier: MP:0004438
Parent terms: is a abnormal hair cell physiology
